ubiquitin recycling
Mus musculus, Gene Ontology annotations

Any process involved in the maintenance of an internal steady state of ubiquitin monomers and free ubiquitin chains at the level of the cell by recycling ubiquitin from proteasome-bound ubiquitinated intermediates.

Identifier: GO:0010992
Parent terms: is a cellular homeostasis
Child terms with annotated genes: free ubiquitin chain polymerization (7)
Aspect: biological process
Evidence codes: IMP mutant phenotype; ISO sequence orthology

Genes annotated directly (3):
- Elp6 (elongator acetyltransferase complex subunit 6): acts upstream of or within, IMP PMID:27715390
- Ide (insulin degrading enzyme): involved in, ISO
- Vps54 (VPS54 GARP complex subunit): involved in, IMP PMID:19013502

Further genes annotated to more specific terms (7):
- Prkn (parkin RBR E3 ubiquitin protein ligase)
- Rnf135 (ring finger protein 135)
- Trim32 (tripartite motif-containing 32)
- Trim6 (tripartite motif-containing 6)
- Ube2c (ubiquitin-conjugating enzyme E2C)
- Ube2k (ubiquitin-conjugating enzyme E2K)
- Ube2s (ubiquitin-conjugating enzyme E2S)
